Transcription factor: ZNF726 (zinc finger protein 726)
Species: Homo sapiens
Database: ChEA3 tissue library, osteoblast
Content: genes co-expressed with the factor in samples of this tissue

Co-expressed genes (300):
CENPL, ZNF90, TLCD3B, DHODH, PRRG4, AK7, PELP1, MAST1, RTBDN, PADI4, GNG4, GNL1, NOTCH4, SLC52A1, DNAH3, IGSF9, RP11-849H4.2, LAT2, FAAP24, NCKAP1L, FOXI2, ACBD7, GAST, DRAXIN, TMEM145,
PTH2R, KLC3, SLC37A2, DNAH2, SMIM31, HAP1, TRIM43, CCDC157, HMCN2, ASB3, CTD-2521M24.4, TSBP1, RP4-576H24.2, CLEC4M, MGC2752, IZUMO2, PGA3, GUCY2GP, RNFT2, L2HGDH, MS4A8, MOBP, ALLC, ZNF652P1, ZNF831,
AKR1D1P1, RP11-589C21.1, IL10, SMPD4P1, AC073333.1, MAG, SLC2A7, CES3, SLC6A19, DLGAP3, RP11-270M14.1, CHAF1A, CENPI, CR1, CHRNB4, SPTB, SCN4A, ZBTB8B, GHRH, TMC8, E2F3P2, KCNJ5, MUC2, RASSF6, HP,
DUX4L17, AC156455.2, RP11-432M8.2, RP11-432M8.5, CPLX2, MED9, CDC42BPG, DDX25, GOLGA6L6, NOS1, BDH1, NANOG, MUC3A, OR11H1, RP11-347H15.1, RP1-274L7.4, CHRNA7, AC002486.2, AKIRIN2P1, IGKV1OR22-1, IPPKP1, OFCC1, RP11-748L13.2, AL353898.1, FCRL2,
POU5F1, CAPN11, ZNF724, KRT18P1, NLRP12, AC009299.4, USP17L11, MTFMT, RP11-398A8.1, CFAP97D1, MAP4K1, NEU2, PRSS40A, RP11-402K9.1, GNRHR2, FAM25A, HLA-DPA2, OR52A1, RP11-274M17.1, ST13P14, YWHAQP9, CCDC187, KRT8P2, RP13-643D4.1, EPHA10,
ASGR2, AL691477.1, RP1L1, ASTN2, BTNL9, MYH16, CACNA1S, DEFB132, MARK2P11, NOS2P1, RP11-451H23.2, USP17L27, USP17L28, USP17L29, USP17L30, MTCO1P4, RP11-399F4.1, RP4-717M23.2, GYG2P1, CRX, VPREB1, RASEF, PTPRT, PDE1B, SLC24A4,
WDFY4, CA5A, ZNF556, GRIN2B, CD300LG, ADAM20P3, KRT8P19, LCE2C, CFAP74, HBG2, USP17L22, TMPRSS3, VAV1, REXO1L1P, SPIRE2, NR1H4, OR6B3, SIDT1, DPY19L2P2, TSR1, RP11-536C10.3, LOXHD1, GOLGA6L2, CRYGB, RP11-688D15.2,
PRND, CLSPN, AC079355.1, MUC16, ANP32B, RP11-321E2.2, FAM231C, CTD-2557P19.4, ROCK1P1, RP11-221H10.1, PADI6, LACTBL1, OTOG, TAAR8, SRCIN1, RP11-204E4.4, OR6K6, RP11-22N12.2, FGD2, RP11-62G11.1, SLC13A2, SPINK9, CTB-88F18.2, TCAM1P, SPATA31C1,
UMOD, OR2Z1, ORC4, PGBP, GFRA4, PCSK5, RP11-809N15.3, RP11-153I24.5, CYP2B6, KIR2DP1, GPX5, IQCF4P, PRODH2, KLK10, IGHV3OR16-13, SIGLEC20P, CNBD2, TH, PIGR, NIFKP8, LILRA2, TIFAB, KPNA5, IGHVII-20-3, AC008069.2,
SPP2, CUX2, SRRM4, ELOCP33, OR13C4, MUC5B, SCN2B, RP11-223J15.2, KLF18, FUT1, OR10H2, PRR20A, PRR20B, PRR20D, PRR20E, SALL4P2, REDIC1, ABC7-481722F1.1, AC004006.2, AC005626.3, AC007568.1, AC010518.3, AC011233.2, AC011515.2, AC012497.2,
AC068831.12, AC073143.1, AC079776.6, AC092646.1, AC093698.4, AC103563.7, AC104843.4, AC105443.2, AC113618.2, AC114755.2, AC130464.1, AC134915.1, AC144838.3, ACTR3BP3, ADAM6, AF003529.2, AF146191.8, AF238378.7, AFM, AGGF1P7, AL133247.3, AL591704.9, AP000350.7, AP000351.4, AP000563.2,
AP000641.1, AP000648.6, APOBEC1, ARL2BPP7, ATP5MC1P1, ACNATP, BIRC8, BMI1P1, BNIP3P31, BTF3P15, C1QBPP1, C1QL1P1, CABP2, CARTPT, CATSPER4, CCT4P1, CEACAM4, CEACAMP3, CH17-118O6.4, CH17-223I5.1, CHEK2P3, CLEC6A, CLRN2, CMB9-14B22.1, CNOT7P2
